# developmental and epileptic encephalopathy, 62

Organism: Homo sapiens
Source: GenCC gene-disease validity submissions

Genes (1):
- SCN3A (sodium voltage-gated channel alpha subunit 3): strong (autosomal dominant, Labcorp Genetics (formerly Invitae)) PMID:26795593 PMID:29286531

Identifier: MONDO:0033371
